Cell type: Luminal cell, Liver, Prostate Cancer
Species: Mus musculus
Database: CellMarker 2.0
Cell Ontology: CL:0002235
Papers: Opposing transcriptional programs of KLF5 and AR emerge during therapy for advanced prostate cancer. Nature communications 2021 (PMID 34737261)
Tissue: Liver
Condition: Prostate Cancer

Marker genes (2):
- CK8: experiment (PMID 34737261)
- Krt18 (keratin 18): reported as CK18; experiment (PMID 34737261)
